NR2F2 (nuclear receptor subfamily 2 group F member 2)
Homo sapiens, ChEA3 tissue library, prostate

Content: genes co-expressed with the factor in samples of this tissue

Co-expressed genes (300):
FBLN5, ACTA2, MGP, VAMP2, MFAP4, NXPH3, CLIP3, C1R, DCN, MOXD1, ISLR, SERPING1, C1S, JAM2, TCF21, A2M, TIMP2, TNS2, PRELP, TAGLN, LIMS2, SFRP2, IRAG1, BGN, KANK2,
FIBIN, NR2F1, ANGPTL2, ASB2, RASL12, ADGRA2, ACTG2, BMP4, ITGA11, WFDC1, MRGPRF, MPHOSPH8, NEXN, PYGM, MMP2, CNN1, AOC3, CBX7, ESR1, SPARCL1, PCP4, ARHGAP1, ENG, AQP1, RAMP2,
FAIM2, ZBTB4, ADCY4, PAMR1, GLT8D2, MATN2, MASP1, VAMP1, OGN, SGCA, NLGN3, CCL14, CCL11, ZNF423, FXYD1, PRRT2, PDGFRB, FBLN1, LUM, TPM2, PNMA8B, PLXDC1, PMP22, CD74, DACT1,
KCNMB1, SLC24A3, RBPMS, LHFPL6, OSR2, IFITM2, PLVAP, FBXW4, MAP1A, ISL1, CSRP1, ZCCHC24, PPP1R12A, HLA-DPA1, ALDH1A2, CMKLR1, TPSAB1, COMP, ADAM33, COL14A1, HLA-DPB1, ADCY5, PODN, DTX3, AEBP1,
ITGA7, MSRB3, BOC, PIP5K1C, EDNRA, TIMP3, ESAM, TGFB1I1, TCF4, COL15A1, SFRP4, MEIS1, NFIC, EFEMP2, TMEM204, SULF1, SSPN, SSC5D, NFASC, SOD3, RHOJ, GSN, IL16, MYL9, MAOB,
PARVA, CCDC92, MAP6, APOD, IGFBP4, FILIP1L, ITIH5, SYNGR1, ARHGEF17, TNRC6C, OLFML1, NFATC4, ELN, GGT5, DENND2B, ENTPD1, APCDD1, FMNL3, EVL, PGM5, CPXM2, MBD6, DIO2, SFRP1, PCDH10,
SOX10, RERGL, UPF3A, GLI1, CCDC80, LDB3, P2RX1, TPM1, HLF, HGSNAT, ATP1B2, CST3, TIMP1, TSPAN18, LRRC32, STAT5B, COL4A2, FCGRT, IGLC2, THY1, ITGA8, ILK, PRRX1, DIPK2B, MMRN2,
SPRYD3, CD4, MT-ND6, RP3-405J10.2, VWF, RP11-60E8.4, PHYHD1, RBPMS2, TSPAN9, PTGER2, RP1-164F3.8, NTRK2, MRPS18CP6, GTF2IRD2B, MYLIP, TNRC6A, LCAT, SIDT2, CRY2, BMERB1, RUNX1T1, MYLK, ARHGEF15, PHC1, ADD1,
FRZB, IL10RA, SORBS1, RASD2, RPL3P4, VSTM4, VASH1, GREM1, NPIPB5, MXRA7, CCDC3, PGR, IGHV1OR15-1, RP11-294C11.4, ADA2, HLA-DRA, NXF1, IL3RA, ACACB, ZC3H13, CRTC3, BBS1, MLXIP, TMEM130, MFGE8,
RAPGEF3, MCAM, SELPLG, RERG, F10, TNS1, JPH4, NLRP1, ACKR1, CYB5R3, CXCL12, WSCD2, MYH11, CD248, TNFSF12, DAAM2, PPP1R12B, SLC7A3, FOXP4, CALCOCO1, INMT, CACNA1C, TMEM98, LRP1, HSPB6,
MAN2C1, N4BP2L1, CTD-2583A14.11, RCAN2, HLA-DMA, STAT6, CALD1, LDLRAD4, MEIS2, ITPKB, SLC22A17, IGLC1, MYOCD, VIPR2, TRAJ31, RGS5, RNASE6, EVI2B, FBXL22, TAPBPL, LTBP4, SMIM10, BRD10, WNT5B, TMEM119,
ACTC1, RP11-430K21.2, RRAS, PPP1R3E, IGFBP5, MOB3A, LTBP3, SMOC2, GZMH, THRA, TTLL3, SYNPO, PTGIS, PLEKHO2, RAI2, RP11-452N17.1, ITGAL, IRF8, GRIK5, POU6F1, GABBR1, RNASET2, FOXF1, ATF6B, PLBD2
